NANOG (part 1 of 2)
Homo sapiens, Harmonizome dataset ENCODE Transcription Factor Targets

Nanog homeobox.  (NCBI Entrez Gene Database, 79923)

Link: http://www.ncbi.nlm.nih.gov/gene/79923
Set type: transcription factor
Association: target gene-transcription factor associations by binding of transcription factor near transcription start site of gene
Measurement: transcription factor DNA-binding by ChIP-seq

Genes (4525):
ATG2A, SLC11A2, TK2, KLRG2, CAMSAP3, PCNX3, MRPL39, SLC1A5, FBXW9, COMMD9, SNORD43, BLVRA, ARHGAP42, LIN28B, NCBP3, FOXH1, DRG2, POFUT1, ZNF367, REC8, SPNS1, STRN, PLD3, DTNA, USP12,
RGS5, FBXL21P, PROCA1, CPSF2, NFIA, TUBA1B, ZNF860, FTH1, NCKAP1, PRKD1, CDH3, TEFM, CELSR3, LRRN1, FEZ2, FLJ33534, PDAP1, DNAJA1, CATSPERG, DHCR24, ALG11, COPS7A, RPF1, FBXO24, FOXO3,
STK17A, SEMA6A, BMPR1B, RIBC2, CHRNB1, JUNB, CIAO3, IPO7, NXNL2, MORF4L1, TMEM123, ZKSCAN2, DAG1, ATOH1, MIR129-1, NR2F6, CAMTA1, RGL1, CAVIN1, RELA, PUM1, NEFH, RAB25, LRAT, YWHAE,
THUMPD1, TEPSIN, IER5L, PTMA, PIAS1, PTDSS2, THRA, ARHGAP5-AS1, PINK1, ATF7IP2, CDK2, GUK1, CACNB3, MIR4435-1, ZNF566, LIAT1, SPG21, PDZRN3, ARHGAP10, ATP6V0C, NFKB2, NEMP2, HEXIM1, SNORA3A, ZNF536,
CARM1, NKIRAS1, XPO6, CNTN4, SMARCA4, RHOT2, ZNF697, XKR7, FLAD1, ANKS1A, PHF21A, ETHE1, ACAA2, PRR16, PAM, ELAVL1, CEP112, RPL18, LIG1, CGB1, VWA8, METTL1, LOC100192426, ZNF85, HMGB3,
EZR, LOC100130691, PNPLA8, ZNF57, MIR302A, CETN4P, SYDE2, ARHGEF12, KEAP1, SMCR8, FPGS, ERLIN2, ZNF518A, KAZALD1, BTD, ANKRD46, MIR4664, NKTR, WWC1, DCUN1D4, CIPC, USP39, ZNF655, RNU6ATAC, RABEPK,
ZNF513, CHURC1, ZEB1-AS1, SLC30A6, CASP6, RELT, TMEM135, UTP18, NBN, SH3GLB1, MEA1, EGR1, TRPC3, PRKRA, OXA1L, AP4E1, KHSRP, ADCY5, LGR6, PTGR1, USP21, ZNF792, SMARCD2, PIGU, PSMD2,
MIR203B, PPP1R13B, FZD7, EXOSC8, EIF3M, TMED2, KDM1A, FUT8, TBL1X, REPIN1, TMEM167A, DVL2, SIVA1, MUC1, GBX1, NDFIP1, NGFR, NHS, GALNT7, SKA3, PPP2R1B, P2RX4, QRICH1, CDNF, EXOSC6,
TDP1, SNORC, DSP, PDCD5, SLC2A8, CD164, KLF11, CCDC92, RGL3, SEPTIN2, ENPP5, PPP1R3C, SOCS7, ICMT, HNRNPA0, GCN1, TROAP, ANK3, FANCA, CIAO2A, VPS11, LZTR1, MAP2, SNORD27, LRIG1,
RPS7, B4GALT3, POU2F2, TIMP4, MIR3158-2, WDR45B, PCDHB1, PLEKHG5, WDTC1, SLC39A6, VRTN, IRF1, LOC728613, ITIH5, C1orf35, SPIDR, TERF1, DENR, EIF1B, RAB3C, PDS5B, ISG20L2, VKORC1, LRFN4, ASPSCR1,
IDH1, DENND10P1, BATF3, ZFAT, ISL2, KRT18, CPNE7, EFNB2, TDRP, PRDX1, LOC728392, ELL2, UBL3, PYGL, LINC00273, MAP2K4, CDK2AP2, GTSE1-DT, KANSL2, IFT70B, MZF1, SNORD68, MAFG, PABPC1, RPL13AP5,
UBTD2, MCOLN3, OPRM1, UBE2W, RYR3, CSK, SLC25A42, ELAPOR2, DGCR5, HEXA, PHF1, IRAK2, ANK2, ZRANB2-AS1, KMT2C, HNRNPD, MARS1, UBE2T, SOS2, ZNF682, VDAC3, SF3B6, FBXL17, SAYSD1, CSTF1,
DPH1, DHFR, C8G, WDR55, MIR3913-2, SLTM, TUSC2, CDK5R1, RAB6A, PDE4A, KCTD3, SPATA20, ATL3, MIR181D, TRIM52, RPL13A, TSLIG3B, NPHP1, KCTD11, COPS8, SPEF2, CNEP1R1, BLTP3B, TUBB6, SLC14A1,
ORC2, PHTF2, PITPNC1, MTERF3, LRPPRC, WSB2, MIR193A, PIN1, PRPF31, ADNP, GIPC1, RPSA, DDX59, ADRA2B, POLR3E, DCAF1, CEP170, RGS2, PWP2, TTC31, MBD3, SH3RF1, ZC3H10, BIRC2, MRPL44,
B3GALNT1, SPAG7, ZNF664-RFLNA, MTMR6, KIF18A, EFR3B, CLDN4, ABHD11, NDUFV2, ATP5MC3, NDUFA11, CTH, PNMA1, CFAP161, PPP1R12A, KIFBP, OSBPL9, CHURC1-FNTB, TMEM39B, SURF6, FREM2, ZNF436, ZNRF2P1, PGAP6, H19,
ASF1B, ZBBX, ERCC5, KMT2A, OGDH, POR, MARCHF5, MTMR7, CELF5, PPM1K, PBDC1, NFASC, CXXC1, TPI1P2, ANKRD52, CCNDBP1, ZFP37, CCDC175, SREK1, NUDCD1, OSBPL3, RAD51, ADRA1B, IGF1R, SACK1H,
EIF1, TMCC3, ST3GAL1, HSPB1, PCNT, F2RL1, RBL2, CAB39L, ZNF568, OIP5-AS1, GTF3C2, ASNS, SPHK2, ULK1, SIRT4, NBR1, MED26, KBTBD3, DPAGT1, VPS33A, INSR, LAMP3, ATP5F1B, SPIN1, MRPL21,
TMEM185B, OAZ2, KDM3B, AACS, DUSP23, GABARAP, CTSV, LHB, CENPF, ATP6AP1L, NIT2, ZIC1, SRPRA, PRKCZ, DSCC1, RPL37, CER1, SCNN1A, PDSS2, TM9SF1, TAF5L, ZNF143, MAIP1, TSSK3, POFUT3,
PGM2, CENPO, LOC283731, CEMIP2, MRPL9, DENND6A, RMDN1, MRPL58, BARX2, CDC73, CSTPP1, PDE10A, PCDH20, BRMS1, C21orf58, PPP6R3, ELF3, ACBD5, MAP2K5, DUS3L, NDUFA7, PDHX, CFAP251, PSMG4, ABCB8,
ARID1B, MIR181C, CETN2, SLC15A4, GATAD2A, SH3PXD2B, MCM3, RHEB, PIP4K2B, ATE1, ASB1, LRWD1, CNPY2, EFL1, PTCD2, BLOC1S1, TM9SF4, CDKN2B, ANKRD36, CFAP184, ZNF441, AZIN1, DOLK, SLC16A1, PPP1R9A,
ISCA1, MEF2B, OCLN, VPS36, RNF115, KRAS, SF3A2, RNF103, MINDY2, MAPK8IP3, MAMDC2, KYAT1, CHCHD5, KPTN, ZNF114, NFX1, DDAH1, ATAD2B, LIMS1, SNORD22, GID8, MTG1, TPMT, SHISA6, ARHGEF40,
RPPH1, NR3C2, ZBED1, HAR1B, TTC9B, ZNF593, GATD1, NFKBIL1, SVIP, WDR82, DSC3, MYL12B, SOX14, NR5A2, RWDD1, SEPHS1, SETD5, IRF2BP2, MRPL27, MICOS13, PYROXD1, BORCS8, CALM2, TMEM168, KLHL12,
HEXA-AS1, PHB2, HPCA, KMT5B, TSC2, SLC39A13, EPB41L4B, HTR2C, BCAS4, ZNF76, TRMO, PAK4, BMPR2, PROM1, LRIG2, THAP5, PKDCC, LOC728739, TMEM79, SLC24A2, KLF16, PRMT3, XPO1, SAR1B, ANK1,
CDC42EP1, PDRG1, LYN, METTL2A, JMJD6, SNORD15A, CREB3L4, ZMYM4, PSMD1, COPS2, DDX47, FAM86DP, SMIM13, TPK1, MEIG1, PSCA, MGST1, OXLD1, KDELR1, AKAP8, PPIC, KCNMA1, ZNF576, ARRDC4, KMT2D,
AGTRAP, ACTL6B, FAM117B, ORAI1, ATP6V0E2, AP3M2, DUSP3, FKBP9, CDC42EP3, SET, ALKBH3, FRMD4A, IGFLR1, C2orf68, HMGA1, RBAK, KHDRBS3, MTA2, VMAC, SNORD45C, PSMB10, PRIMPOL, MRPL34, ZNF324B, HLTF,
MARCHF3, SLC16A12, ADAMTS20, RIPK1, INO80, BEX3, LSM14B, DIDO1, RMND1, RIMKLA, SMC1B, RIC8A, POLI, FKBP14, ZNF775, TEX264, USP19, WASH2P, ZNF335, FLJ44511, GALNT16, REXO4, HIPK3, MYBL1, HSD11B1L,
LOC100287042, MAML2, TMEM181, TOMM40L, HMGB2, MIR2277, ERMN, NSMCE2, LOC100134368, MYH10, EHD3, ZFHX2, JARID2, KLF7, MMACHC, CPT2, DHX9, RAB21, TSPAN3, ZBED5, USP48, KCNF1, PLOD2, ANKRD50, JMJD1C,
LNPK, COMMD2, NUP210, FCHO2, MEX3D, UBR3, FNIP1, CLDN7, DNAJB12, MFN2, C19orf33, CPEB3, MIR4449, SCRIB, SURF1, POLR3C, SP9, CDIPT, HBQ1, PPP2R5C, SLAIN1, SLC22A15, EIF1AD, HSPB6, EXD1,
AHSA2P, CATSPERE, TMED4, MAFG-AS1, ALDH5A1, ADAMTS18, MITF, KCNQ3, TTI1, ELP1, ALDH4A1, PLAAT5, APBB3, PPP1R21, MACROH2A1, C12orf56, MATN2, KNTC1, PTK2, SNAPC3, MIR1915, CENPW, SNRPB2, IGHMBP2, CCDC59,
LOC375196, APBB2, MIR3158-1, FEM1C, ALDOA, IGSF1, TIGD2, PATL1, PCID2, ADRA2A, CAPRIN1, MCPH1, UBN1, PPFIBP1, TSPAN4, ECHDC2, ZC3H12A, MAP3K21, SMIM29, PTP4A1, MST1P2, H3C6, LINC01816, SLC44A1, VPS26A,
RANBP1, MIR3687-1, SPO11, MDC1, TYRO3, ERN1, ENTPD7, ELMOD2, NID1, PITX3, CDCA7L, LOC100507577, METAP1D, TCF25, COPS3, NCAM2, CDC42SE1, CCDC93, TNPO3, EGR2, MIRLET7I, LMTK2, TENT5B, TMEM131, EEF1A2,
SPART-AS1, KIF23, PITRM1, GBA1, HMGCR, FAM217A, HEMK2, SURF2, BCL2L1, ZNF564, LATS2, AMDHD2, CENPS, RNF7, PPIL3, MIR4460, BBS12, PICALM, CIMIP5, ANGEL2, PMS2P1, TIMM13, ATXN7L3, DEPDC7, SNX27,
METTL4, FADS3, ODC1, FASTKD4, MAPT, BRAF, NHLRC1, LCA5, RANBP2, TEX10, DYNC2H1, EOLA2, SRSF1, TIMM22, STX16, SMO, SP4, NARS1, ADAT3, RNF2, ANXA3, CINP, SYNJ2, GRSF1, CNOT3,
SLCO3A1, CHKB-CPT1B, NMNAT1, DDIT4, MMP17, ERP44, ASAP3, LOC730101, CPAP, ZNF746, CTNNAL1, RBM43, RCBTB1, BAZ1A, HOXC4, CTXN1, RAC1, CLTC, ALG8, ALKBH7, MUS81, CCDC85C, CREG2, ZFHX4, LOC389247,
GLRX5, COL4A4, FAU, HES7, HPS4, JPH4, ACYP2, PATZ1, EEF1A1, TMC7, ZNF646, ETV1, CIROZ, HIPK1, SNAP91, SLC6A5, GRB7, TNIP2, H2BC9, HMOX2, SAXO2, ALYREF, MIR4674, NFATC2IP, FBXO40,
LIN54, PHLPP1, CENPBD1P, NISCH, PHF21B, PTF1A, TLK2, TLE1, KLHDC3, ERCC6L2, ADPRM, NID2, NIPSNAP2, ZNF155, MAFA, ROR1, CFAP95, PRLHR, MRPS23, STAU2, GCHFR, PPM1E, RPS23, LOC100128164, EMG1,
RBM48, MRPL49, TTLL3, DLG2, ZNF700, NEFM, XPO4, IP6K1, HEBP2, MIR4734, ATG101, TUBB3, OXTR, TSHZ1, PARS2, MOGAT1, FKBP3, TOB1, FSIP2, UBQLN1, PPP4R3A, FRA10AC1, ERCC2, TMEM259, PAQR5,
SP8, SCAMP4, TACO1, SLC6A6, ZNF786, RUVBL1, TTLL11, C5orf24, MIR4729, ZNF326, LINC00612, AXIN2, XKR8, LDAH, RPL35, MELTF-AS1, UBE2S, SGMS1, SEPTIN10, PLCXD1, BTG3, ATRIP, ASB6, MRPL20, PCSK7,
HEXD, TECR, ZNF490, LOC728752, PHYH, RAB33B, ACTR5, CNTNAP5, GPR150, MIR4492, SOCS4, PTEN, GTF3C3, MIR4435-2, NUAK1, TPGS1, PXMP2, BAG2, IFRD2, SLC25A13, SNORD50B, ENTREP1, ALPK3, SNORD2, OSBP,
RBPJ, ZCCHC4, MRGPRG-AS1, TJP1, H2AX, INO80C, BLCAP, INTS14, SEZ6L2, BLOC1S6, CUZD1, LRRC8D, BUD31, CCDC169-SOHLH2, TNFRSF12A, UNG, EFS, KDM1B, ABCG2, CEP250, ERICH6, PCDH10, NARF, IRAG1-AS1, MARCKSL1,
COL18A1, CCDC25, SNORA52, MCM7, GDPGP1, MACROD1, PFKFB2, CCDC137, FAF1, HS6ST1, SCRN1, MSH3, WRNIP1, ZBTB37, PTP4A2, HPF1, RMDN3, ZFP64, SNX1, ZNF211, AGAP3, FGF8, TAB3, TNNC1, MREG,
RASAL1, SNAI3, TRMT1L, DENND10, ZNF300, EP400, CHST11, ZGPAT, VGF, HOTAIRM1, FAM89B, CMTM3, PER2, ITGA3, AP4M1, HIBCH, DPP3, CEP78, VGLL3, MLLT3, MAML1, STX11, PPP1R13L, THBS3, TMEM60,
MGA, UBE3D, PPP6R1, ARL2, SNORD28, NSFL1C, FAHD1, IFFO1, ZBTB20, STAMBPL1, CD2AP, MIR3191, TENT2, SEPTIN8, LRRCC1, CLN5, NDC80, ETV6, UPK2, NME3, DNAJC9-AS1, TLCD1, REV3L, GRHL2, SMYD2,
CFAP410, FBXO48, DHX8, TRIP12, SALL1, OS9, RPL21P28, ZDHHC18, FAM47E, MYEF2, IPO8, EIF2B5, MORN1, NUP42, ELOA, CCDC180, ABCD3, RABGGTA, RNF38, MIR92B, GPR153, DRAP1, C3orf52, HECTD4, RBBP6,
SCAF8, HRH3, SRD5A3, TMEM37, UQCRH, MIR4638, LOC286190, LINC00261, ASCL4, DNASE1L1, MOB4, LKAAEAR1, RNF207, SLC38A2, POLH, PRELID3A, MFGE8, PDXDC2P-NPIPB14P, PTCH1, RHOA, ZNF703, LRIF1, SUB1, CAB39, FAAP24,
POLE2, RAVER2, EXD3, ZMPSTE24, PCSK2, ZC3H14, CRPPA, FOXA3, RNF175, CCDC117, OSGIN2, AHDC1, NIPA1, NTMT1, BLOC1S5-TXNDC5, NACC1, OCIAD2, TMEM102, CASC3, CRX, WDR6, SH3GL2, MRPL57, CRELD2, SNHG29,
KDM2B, RAD18, NNAT, ST8SIA3, MIR3664, STK3, ARPP19, UTY, SACS, TCTA, FBXL7, TMEM179B, MPZL2, GDE1, SNHG1, NELFB, SYNGR2, SDHAF3, OXSR1, SFRP2, SLFN12, PGBD2, TNS3, DPY19L1, PLEKHH1,
LOC150776, MAPKAPK5, DNAI7, DERA, MRPL24, P4HB, HNRNPUL2-BSCL2, TSLIG1, GSTZ1, MIR17, OAT, KIAA1958, ZNF704, RNU11, CRISPLD1, MIR760, TOX4, IKZF5, SMAP1, ZBTB7B, SLC35E4, HOXB1, CALD1, GATAD1, EIF2AK3,
H1-10, FABP5, MIR512-1, STRADA, CHD1L, FARP2, POGLUT3, PCDH17, RHCG, PORCN, MIR512-2, H3C11, TRIB1, ABCA2, CDC42EP4, SERHL2, LOC100507373, CD68, SMARCAL1, EPC1, LOC100499484, RBM15B, SLC25A44, UEVLD, DYRK3,
ARID3B, SCAND1, TRMT1, DHX32, RAB5A, FAM13B, MAD2L2, TSKU, DNAH7, CDK5RAP3, CYP51A1, ATP7B, MIDN, DOP1A, DDX25, STT3B, DCLRE1C, RGS9, WARS1, TNC, GABPA, ZMYM5, SLC25A23, ERO1A, STX16-NPEPL1,
MKKS, NFATC4, RCE1, LOC63930, TMEM14C, PCDH1, TEAD1, SHC1, KDM8, ETV5, ZNF827, EEF2K, EXT1, HOXC5, SMAD2, ZNF551, CDC45, NDUFB1, YWHAZ, IDO2, VIPAS39, COL21A1, CIB1, DNAJC25-GNG10, H4C13,
AAK1, GLIPR1L1, KIF3B, PKP4, ZNF420, TSNAXIP1, CDK13, PEX5, GSX1, CISD3, RGS10, TUBGCP6, NHLH2, SOX1, BET1L, SF3A3, DMTF1, MRPL53, TMEM74, SLC35B2, RAD23A, SIAH1, MYO10, DESI2, PMEL,
NPAS4, UBE2A, EEIG2, GTF2H3, SNORD50A, PLA2G4E, NFE2L2, KCNH1, ZCCHC14, SFRP1, LOXL1, SNORD75, PIGC, ISG20, VRK1, AGBL3, PMM1, LINGO1, LGMN, LOC729609, ZBTB33, UGP2, SFXN2, PPP1R37, MALAT1,
ZNF429, LOC339593, LYNX1, ADO, CCND3, CIRBP, ITGA4, TRH, NEURL2, MIR183, C8orf44, GPR3, RNF24, NRDE2, NEGR1, USP31, MIR3188, CD274, PYGB, CCAR2, UAP1, PTK7, RBBP4, LINC01011, EMC7,
PPTC7, LNPEP, MFSD11, DHRS12, GPN1, SLC66A3, MIR22HG, CYB5D2, ELAPOR1, CASP2, KANSL1L, SEPTIN7P2, ADAMTS2, PNRC2, CCDC157, DERL1, GLT1D1, CPPED1, TTI2, H4C1, TMEM144, NXF1, AMZ2, SCARNA2, AASDHPPT,
CDYL2, PIP4K2C, MDM2, SPRYD3, SPRED1, ELP6, EPCAM, DNMT3B, DCAF17, WDHD1, NR1D2, DPF1, JUND, FAM53C, CCDC124, BAZ2A, RCOR1, BORCS8-MEF2B, FASN, ECE2, STUB1, TMEM170A, TFPT, ARSK, SMTNL1,
TUBG1, SEZ6, KIF1B, MSANTD4, EGR3, SPSB4, YY1AP1, CDS1, AIF1L, IZUMO4, KDM4B, SYCE2, TCFL5, EMX2, TMEM41B, QRSL1, MIR4708, CCDC88A, LRRC59, RTTN, FCHSD2, SIX2, MYL6, EXOSC4, EME1,
PSMG1, BMS1P4, SRRM2, EPS15, HES5, TLE6, PPM1H, WDR48, NAA35, IGF2BP3, GABPB2, DISP3, SALL4, SH3BGRL2, ULK2, GRAMD1C, LINC00485, IFT38, BRD9, SAFB2, ITSN1, SLC4A2, SNAR-G1, EXOC2, CLASP1,
ATPAF1, PLCB4, MIR124-3, ACADSB, DPP9, TEAD3, RNF44, EIF2B4, SNORD49B, ETFDH, COG3, ZFP42, ONECUT1, OAZ1, SQSTM1, CSTF3, TNKS, HIF1A-AS2, LOC284648, CHCHD7, PEX11B, GFI1, AIRIM, MIR3529, DNAJA4,
IGSF9B, KIF27, CLSTN2, CKS2, UCHL5, PPP3CC, PPP1R8, DNAJC13, PTTG1, LINC01465, PRRT3, LONP2, MCM3AP, CALM1, H3-3B, ECEL1P2, PDPK1, POM121, SPSB2, LPIN1, DUSP5, UQCR11, NEK8, FAM222B, MIR3650,
SRA1, SFMBT1, RPS15, INTS6, MIR9-3, TIAM1, FA2H, ADAMTSL1, RPAIN, PRPS1, SAFB, MYLK3, ARL6IP1, OAZ3, CCBE1, MOB2, CALM3, LOC146513, NEURL3, NAGS, TNFRSF10D, NEDD4L, ARL2-SNX15, BMP2K, HSPB7,
SVOP, PPP2R3B, TANGO6, NELFCD, NBEA, HINT3, PRELID1, SNORD76, HOXC13, N4BP1, NODAL, AMPD2, STRA13, GNPTG, CHD6, LOC113230, MARCHF7, CERCAM, KAT7, ACTB, SLC30A10, NICOL1, LOC100289230, HNRNPR, PGRMC2,
OARD1, TBX22, LINC01600, LOXL3, RNFT2, ALG12, ARHGEF1, CTSD, NOLC1, NRF1, ELAVL3, SCRT2, HCRT, MAPK8IP2, FAM3C, RPL13, UBE2Q2, TSNAX-DISC1, ZDHHC24, FAM91A1, ERCC3, EIF5A2, IMPA1, FAXC, RIMS1,
PCBP2, MIR4683, RPS19, BARD1, GPCPD1, ADAMTS15, ALDH1L2, ATP5MC2, PRDM12, FAM221A, KLHDC8B, LCOR, NUCKS1, RNF114, PRADC1, OGFOD3, PLCB3, HPS3, ZZZ3, COMMD4, LARS2, KLF10, THBS2, PCBP1-AS1, CGRRF1,
MGRN1, TSNAX, CILK1, CADM1, C3orf38, TMEM121B, PPME1, ORMDL3, ENY2, NEFL, RPL12, MRPL45, PCNX4, DRG1, MTCH2, DPH6, MTCL1, GSK3B, PDGFC, FAM171B, TRAPPC3, GOLGA5, PALB2, SLC25A25, RAD9A,
USP44, KDM4C, PDXDC1, UNC5D, STIP1, CPSF7, PCMTD1, MIR1207, CEBPB, KDM5B, ZSCAN16, CLPTM1L, ADGRL1, METTL8, TOMM20L, LMBR1, NCAPD2, PACSIN3, SLX4IP, LINC00466, PRIM1, CHTF8, TBX3, IDH3A, WDR81,
GLB1L, IMMP2L, ISL1, DDAH2, TRIB2, HIVEP2, SYCP2L, HSD17B4, PDHB, REEP3, DNAJB4, SH2B2, DUS1L, METTL26, IQSEC1, ITGB1, CRIPTO, MCTP1, LARGE2, SSR1, PLXNB1, SRP9, GRM8, GJC1, ABHD12,
KLHL35, CLVS1, CFAP68, GRK3, RPL7, LOC440028, MIXL1, ZSWIM4, CCN1, HNRNPA2B1, ABHD2, FXR1, MFSD1, PSMB2, CASZ1, ZNF496, ATP9B, CUTA, DSC2, ATG16L1, MRPL12, NUF2, MIR18A, RPUSD1, ZNF331,
TRAPPC12, PRDM4, RBL1, MIR96, RIOX1, MYDGF, POU2F1, CNOT9, MIR4634, CLDN11, CCDC34, ACTR2, TLE2, LINC00111, GDF15, KRI1, CEP131, ELOVL4, GADD45G, AMIGO3, NUDT18, SACK1D, RAB2A, RAN, FBXO43,
GPR37L1, DUSP1, SLC25A36, APIP, ATPSCKMT, ADRM1, ATP1A1, LRRC45, AFF4, ATG4D, PRKAB1, SLC35A4, DNAJC1, ACAT1, UBE3A, MIS18BP1, ADSL, SEC14L1, CATSPERD, DNLZ, TBC1D8, H3C10, NFAT5, CITED2, GOLGB1,
STN1, DHX37, ESRP1, GALNT3, HSPA1L, LOC100131496, PSMD3, ZNF181, CHTF18, PI4KA, ABITRAM, FBXO42, PLAG1, REPS1, HOXB5, HTR7P1, MAP3K1, GOLGA2, MIR4322, ALS2, TMEM200B, RFXANK, ALKBH4, NDUFA10, CASC15,
MAB21L2, PENK, DPY19L4, VPS50, CEP295, WTAP, CREM, NEDD1, ST3GAL3, TMEM92, GAR1, SLAIN2, MRPS33, CFAP74, EML2, CDK4, DVL1, ERI1, WNT9A, RPS11, TMEM25, RNF135, DGCR8, SCARNA17, TBC1D4,
FAM24A, C12orf75, HSPA4, FRMD5, YPEL1, MLLT11, SYT6, PPAN, ID4, ARF3, TAF6, PRDM10, SLC35F4, RPS26, CFAP221, MIR3648-1, EBNA1BP2, TEC, FIZ1, CSF2RB, TUT7, PPP1R16B, DCAF16, PAQR4, SCARB2,
DYNLT2, NCAM1, CARINH, ZNF846, OTUD7B, SOX2-OT, METTL21A, REV1, CCDC138, PROSER1, FGFR3, SNHG5, RPS20, TRAF3IP2-AS1, HMGN2, TRAM1, TOPORS, LRRC32, FBN2, PTRHD1, DXO, LAD1, NUP188, LRRC3, COA5,
MIR17HG, GASK1A, DYNC2I1, PLK2, FANK1, STK39, TIGD6, FTL, SOST, CHLSN, VAMP4, SCN8A, WDR17, TJP2, HUNK, VIM, FRRS1L, MEMO1, ZNF766, TTC21B, EEF1D, NQO1, VAC14, CHST2, IRX4,
PLAAT3, ABI2, SLC35F3, FAHD2A, SEMA5A, TOR2A, MERTK, TMPO, MIR4785, TRAPPC5, ST8SIA5, ERP29, MIR3189, ERICH3, RPS16, GCNT2, DELE1, COMP, AFG1L, ACTN4, RAB12, DHRSX, LAMTOR2, MEF2A, ZNF771,
ATF1, RALGPS1, GPBP1, GUCD1, KLHL7, COMMD10, ZNF184, HAGH, PRC1, PCBD2, OLMALINC, ZNF518B, NR2C1, UPK1B, SGCB, DBR1, ZNF767P, RNF220, HOXD10, ALDH3A2, C3orf80, C19orf47, LOC100126784, LOC100132111, CDC16,
CDIP1, CTU2, MTMR14, SLC29A2, BTBD3, RAB37, LOC100288069, HES3, OSBPL1A, IPO13, ABHD5, MCC, ATP2B4, ACTR3, COL4A3, HMGN1, LINC02908, FOSL2, H2BC26, SLC7A5P1, LRP12, RPRD2, TADA2A, HELT, AFG3L1P,
JADE2, RTN4R, SUDS3, KCTD2, ADCY8, GPHRA, ZC3H6, NSDHL, ACOT8, TOMM40, PUF60, LOC143666, GCA, RFC1, LRRC58, ELMOD3, LZIC, VPS26C, FOXD3, NUDT8, NT5C3A, POGZ, CHAF1A, MIR219A2, SLC22A23,
TMEM38A, CLP1, CIBAR1-DT, FAM219B, SUV39H2, LHX6, HORMAD2, CLDN3, SNHG10, TRNAU1AP, CPNE9, MBOAT7, ARFRP1, ITPR1, RFX7, OTUD3, CDPF1, XTBD1, DOCK8-AS1, GATA3, LATS1, GPX1, FZD5, HOXA4, RO60,
NCAPH2, GEM, HNRNPH3, FOS, DDX23, NSMCE4A, SLC9A7P1, SUMF2, RNF166, POLR3B, IER5, CARS2, COLGALT1, RNASE6, IGSF9, SLC35G1, FASTKD5, OVOL1, GJD2, ADAMTS16, SNF8, SP5, CAMLG, ZDHHC5, KAT5,
GCAT, TRIM24, GATA6, PAAF1, POLD4, ASB8, CDC123, SAMTOR, NCOR2, ERAP1, PREX1, TBC1D7, PJVK, ASXL2, PLK4, PPIL6, SRF, MGAT4B, PCNX1, FBXO10, RPL27, TEAD4, RHEBL1, SH3RF2, ERMARD,
CNN3, ZNF829, MLLT6, ZNF442, GIT2, KLHL11, GPAT4, SCAMP1, DUSP12, SSX2IP, AKIRIN1, SKA2, TAFAZZIN, PURB, ABCB6, METTL23, PSMA7, DKK1, H2AC16, PAM16, SPCS1, ETNK1, CDCA8, B2M, LIX1,
PLEKHJ1, SH3PXD2A, DET1, SETD3, TP53BP1, HMGB1, IAH1, H2AC25, HUS1, LOC100287015, CELF1, BRINP3, UXT, OTOL1, ZC4H2, PDS5A, ARHGAP29, CAMKV, CEP192, GATD3, ZNF668, CHST4, ACOT4, KIF16B, LSM11,
MIR4323, PROSER3, USP9X, NRCAM, PDE4B, PRKAB2, USP46, RAB4B-EGLN2, COPS9, TFRC, HAP1, MCOLN1, DCTN5, ARHGEF10L, DCAF11, RPLP0, MEIS2, LXN, EIF2B1, RAB23, DDA1, EXOC3-AS1, ZDHHC1, TOMM22, FZD8,
CARD8, LTV1, CLPB, FAM13C, CDKN1C, MPND, DNAJB9, TMEM223, LOC644656, COMMD8, VANGL2, HTRA2, RADIL, PNPLA3, ZMYND8, DDX54, SPHKAP, MPP2, SMIM26, GBX2, AKR1B1, RFX4, H2BC6, PDE3B, SINHCAF,
PI4KB, MYG1, UBB, HDDC3, SNX17, SLC30A5, CCT5, KIF3C, PRKAA1, LEMD2, FZD2, PCCB, PKM, ARHGEF10, GPX4, B3GALT4, PPA2, MON1A, SNORD35B, CLDN9, CA6, SLC3A2, TNFRSF13C, MKNK1, DTNB,
BPTF, ESS2, CCDC172, PTPRZ1, FBXO5, AKIRIN2, YBEY, DCLK2, AGPAT4-IT1, VPS26B, SERTAD2, PBLD, SNX3, AURKA, LOC401052, ETFRF1, NCLN, SOWAHC, CSAD, HOXA10-HOXA9, PDIA5, SDHAF2, KIF26A, TUFM, MSC,
SLC33A1, RRM2, RNASEH2B, ZNF793, TUBA1C, ARNT2, TES, CENPS-CORT, RNF141, SALL3, ATP5F1D, SF3A1, LSR, DHDH, MIR126, CYP1B1, CHMP4A, TAS1R1, WBP2, GTSE1, RBM17, SOX12, RFT1, GOT1L1, TRPC4AP,
HDAC1, GSE1, TBC1D20, DMRTA2, RNLS, ENOX1, SNX5, HGFAC, PIP5K1A, RPL21, C1orf174, NT5C, LOC100130950, PSIP1, CREB1, MXD1, CIP2A, SOX18, PCSK1, ZNF135, NPLOC4, OSER1, MIR4784, PIKFYVE, ARHGAP12,
PPP6C, RPL41, SREBF2, CDC7, SLC29A1, OSR2, MIR4472-2, TVP23B, DEGS2, RBM7, SLC22A5, CSPP1, SAC3D1, CRACR2A, SNX18, SELENOT, ZFAND3, ADAR, GAD2, KLHL42, TSR3, DSTN, EPB41L5, TNS1, CEP95
